Organism: Saccharomyces cerevisiae S288C
Source: Gene Ontology annotations
Aspect: biological process
Evidence codes: HGI high-throughput genetic interaction; IBA biological aspect of ancestor; IDA direct assay; IEA electronic annotation; IGI genetic interaction; IMP mutant phenotype; IPI physical interaction; NAS non-traceable author statement

Genes annotated directly (54):
- ACE2 (DNA-binding transcription factor ACE2): involved in, IMP PMID:10409653; IMP PMID:1730413; IEA
- BCK2 (Bck2p): involved in, IGI with SIS2 PMID:12518319; IGI with SIT4 PMID:12518319
- CDC28 (cyclin-dependent serine/threonine-protein kinase CDC28): involved in, IDA PMID:2142620; IBA; IEA
- CDC34 (SCF E2 ubiquitin-protein ligase catalytic subunit CDC34): involved in, IDA PMID:10213692; NAS PMID:14747994
- CDC4 (SCF ubiquitin ligase complex subunit CDC4): involved in, IMP PMID:10409741; NAS PMID:14747994
- CDC53 (cullin CDC53): involved in, IDA PMID:10213692; NAS PMID:14747994; IMP PMID:8943317
- CDC6 (AAA family ATPase CDC6): involved in, IMP PMID:10075735
- CIP1 (Cip1p): involved in, IGI with SIC1, CLN2 PMID:27005485; IMP PMID:27005485
- CLB5 (B-type cyclin CLB5): involved in, IGI with CLB5 PMID:8253070; IMP PMID:8253070; IMP PMID:8319908; IBA
- CLB6 (B-type cyclin CLB6): involved in, IGI with CLB5 PMID:8253070; IMP PMID:8253070; IGI with CLB5 PMID:8319908; IBA
- CLN3 (cyclin CLN3): involved in, IGI with WHI5 PMID:19823668; IGI with PHO85 PMID:19823668; IMP PMID:19823668; IBA
- CTR9 (Ctr9p): involved in, IMP PMID:10219085
- FKH1 (forkhead family transcription factor FKH1): involved in, IGI with FKH2 PMID:10894548; IGI with ACE2 PMID:17898805; IGI with FKH2 PMID:17898805; IEA
- FKH2 (forkhead family transcription factor FKH2): involved in, IGI with FKH1 PMID:17898805; IGI with ACE2 PMID:17898805; IEA
- GRR1 (SCF ubiquitin ligase complex subunit GRR1): involved in, IDA PMID:10213692
- HIR3 (Hir3p): involved in, IMP PMID:1406694
- HOS3 (histone deacetylase): involved in, IGI with CLN3 PMID:19823668; IGI with RPD3 PMID:19823668; IGI with PHO85 PMID:19823668; IPI with WHI5 PMID:19823668
- HPC2 (Hpc2p): involved in, IMP PMID:1406694
- HRT1 (SCF ubiquitin ligase complex subunit HRT1): involved in, IDA PMID:10213692; IMP PMID:10230407; NAS PMID:14747994
- MBP1 (transcription factor MBP1): involved in, IMP PMID:8372350; NAS PMID:8372350; IBA
- MET30 (ubiquitin-binding SDF ubiquitin ligase complex subunit MET30): involved in, IMP PMID:15870262
- MSA1 (Msa1p): involved in, IMP PMID:18160399; IPI with MBP1 PMID:18160399; IPI with SWI6 PMID:18160399
- MSA2 (Msa2p): involved in, IPI with SWI4 PMID:18160399
- NRM1 (Nrm1p): involved in, IMP PMID:16916637
- PAF1 (Paf1p): involved in, IMP PMID:10219085
- PCL1 (Pcl1p): involved in, NAS PMID:14688790
- PCL9 (Pcl9p): involved in, IDA PMID:19823668; IPI with WHI5 PMID:19823668
- PHO85 (cyclin-dependent serine/threonine-protein kinase PHO85): involved in, NAS PMID:14688790; HGI with CDC28 PMID:15738404; IDA PMID:19823668; IGI with CLN3 PMID:19823668; 3 more
- PPH21 (phosphoprotein phosphatase 2A catalytic subunit PPH21): involved in, IGI with SIS2 PMID:12518319; IGI with SIT4 PMID:12518319; IBA; IEA
- PPH22 (phosphoprotein phosphatase 2A catalytic subunit PPH22): involved in, IGI with SIS2 PMID:12518319; IGI with SIT4 PMID:12518319; IBA; IEA
- PTK2 (protein kinase PTK2): involved in, IGI with SIS2 PMID:12518319; IGI with SIT4 PMID:12518319
- RME1 (Rme1p): involved in, IDA PMID:11713667
- RPD3 (histone deacetylase RPD3): involved in, IGI with CLN3 PMID:19823668; IGI with HOS3 PMID:19823668; IPI with WHI5 PMID:19823668
- RRD1 (peptidylprolyl isomerase RRD1): involved in, IPI with SIT4 PMID:11134337
- SAP155 (Sap155p): involved in, NAS PMID:19749176; IMP PMID:8649382
- SAP185 (Sap185p): involved in, IMP PMID:8649382
- SAP190 (Sap190p): involved in, NAS PMID:19749176; IMP PMID:8649382
- SAP4 (Sap4p): involved in, IMP PMID:8649382
- SAT4 (serine/threonine protein kinase SAT4): involved in, IGI with SIS2 PMID:12518319; IGI with SIT4 PMID:12518319
- SHS1 (septin SHS1): involved in, IGI with CLN1 PMID:18431499; IGI with CLN2 PMID:18431499
- SIC1 (cyclin-dependent protein serine/threonine kinase inhibiting protein SIC1): involved in, IGI with CDC4 PMID:7954792; IGI with CDC53 PMID:7954792; IGI with CDC34 PMID:7954792; IGI with CLB5 PMID:7954792
- SIT4 (type 2A-related serine/threonine-protein phosphatase SIT4): involved in, IMP PMID:1848673; NAS PMID:19749176; IBA
- SKP1 (SCF ubiquitin ligase subunit SKP1): involved in, IDA PMID:10213692; NAS PMID:14747994; IMP PMID:8706131; IMP PMID:8706132
- SPT6 (chromatin-remodeling histone chaperone SPT6): involved in, IMP PMID:20502685
- SRL3 (DNA-binding protein SRL3): involved in, IEA
- STB1 (Stb1p): involved in, IGI with CLN3 PMID:10409718; IMP PMID:18794370
- SWI4 (SBF complex DNA-binding subunit SWI4): involved in, IDA PMID:10490612; IMP PMID:2649246; IMP PMID:3542227; IBA
- SWI5 (DNA-binding transcription factor SWI5): involved in, IMP PMID:10409653; IEA
- SWI6 (transcriptional regulator SWI6): involved in, IDA PMID:10490612; IMP PMID:2649246; IMP PMID:3542227; NAS PMID:8372350; 1 more
- VHS1 (putative serine/threonine protein kinase VHS1): involved in, IGI with SIS2 PMID:12518319; IGI with SIT4 PMID:12518319
- WHI5 (transcriptional repressor WHI5): involved in, IGI with CLN3 PMID:15210110; IGI with MBP1 PMID:15210110; IMP PMID:15210110; IGI with CLN3 PMID:15210111; 4 more
- YHP1 (Yhp1p): involved in, IGI with YOX1 PMID:12464633; IEA
- YOX1 (Yox1p): involved in, IGI with YHP1 PMID:12464633; IMP PMID:12464633; IMP PMID:17314407; IEA
- YRB1 (Ran GTPase-binding protein YRB1): involved in, IMP PMID:10991951

Genes annotated directly: involved in, IBA (9):
KDX1, CLB2, CLB1, CLN2, CLB3, YAR1, XBP1, CLN1, CLB4

Complexes and other annotated entities (8):
- SIT4-SAP190 phosphatase complex: involved in, NAS PMID:19749176
- SCF-Cdc4 ubiquitin ligase complex: involved in, NAS PMID:14747994
- SBF transcription complex: involved in, IDA PMID:10490612
- MBP transcription complex: involved in, NAS PMID:8372350
- PCL9-PHO85 kinase complex: involved in, IDA PMID:19823668
- SIT4-SAP155 phosphatase complex: involved in, NAS PMID:19749176
- SCF-Grr1 ubiquitin ligase complex: involved in, IDA PMID:10213692
- PCL1-PHO85 kinase complex: involved in, NAS PMID:14688790

GO term: G1/S transition of mitotic cell cycle
The mitotic cell cycle transition by which a cell in G1 commits to S phase. The process begins with the build up of G1 cyclin-dependent kinase (G1 CDK), resulting in the activation of transcription of G1 cyclins. The process ends with the positive feedback of the G1 cyclins on the G1 CDK which commits the cell to S phase, in which DNA replication is initiated.
Identifier: GO:0000082
Parent terms: is a mitotic cell cycle phase transition; is a cell cycle G1/S phase transition
